# SAFB2 (scaffold attachment factor B2)

Organism: Homo sapiens
Source: ChEA3 tissue library, brain
Content: genes co-expressed with the factor in samples of this tissue

Co-expressed genes (300):
CHD5, KRTAP5-1, GOLGA8A, GPS2P2, ZDHHC11B, JAKMIP3, FAM153B, YJEFN3, MFAP1P1, ANKRD24, TSPYL2, KCNT1, NPIPB5, FAM153A, ANKRD30BL, SPTBN4, MUC6, SLC22A8, AC026369.1, RP11-216M21.1, RP11-652G5.2, RP1-130L23.1, AP000438.4, TNRC18P1, TRANK1,
SNX18P4, CACNA1B, CIT, SLC22A24, MTND6P6, ATXN3, RP13-36G14.3, PCNT, RP11-1212A22.1, GOLGA8B, IMPDH1P11, DLGAP2, CACNA1A, SYCE1, MTUS2, RP5-926E3.1, DNAH1, CACNA1C, EPB41L2, LRRK1, USP17L24, USP17L25, USP17L26, PKD1P5, MICAL3,
SRRM3, USP17L2, CH17-472G23.4, CACNG8, COL24A1, USP17L11, TRIM54, CCDC144BP, R3HDM1, GRIN1, ANKRD26P3, DMAC1P1, RP11-536C10.3, CCDC144A, RP11-118G23.4, RP11-434C1.5, FAM90A20, HYDIN2, OR13J1, FAM153CP, RP11-146D12.6, RP11-327I22.3, PNPLA7, SZT2, SBF1P1,
PLCH2, NPIPA1, AL596220.1, TSPOAP1, PLEKHG5, CCDC136, CORO6, SRRM2, C4orf50, DENND3, RP11-1212A22.4, AC006427.2, KIAA1328, RYR1, LENG8, CES4A, AC017028.1, CCDC57, CCPG1, LOXHD1, RP11-10G15.4, ABCC8, PCLO, HLA-V, UNC80,
CACNA1D, PKNOX2, VIPR1, SNRNP70, GRIPAP1, CFAP46, AC007875.2, TEX101, CACNA1I, TSPAN7, MROH1, NOPCHAP1, RP11-958N24.1, ADGRB1, TRIM9, MAP7, TRIM17, BICDL1, BDP1, UBAP1L, NRG3, PRSS51, SMLR1, AP3B2, CABP1,
SOHLH1, RP11-185J20.2, DYNC2I1, FAM228B, CTD-2146O16.1, LMTK3, ZBBX, RAP1GAP, PPFIA4, SNX18P8, MYO18A, PKD1P1, CSMD1, CTB-127M13.1, WASH5P, PKD1P6, RP11-556G22.1, ERICH3, WNK2, SNX32, NCOR2, ZFHX3, NPM2, HRH2, DSCAML1,
NPIPB3, AC068279.3, IGSF9B, PKD1, ANKRD20A1, KCNB1, FAM50A, CHCHD3P2, CUL9, SLC2A11, MAGI2, RIMBP2, TUBGCP6, CATSPER2, RGS11, ERC2, CYP46A1, RP11-452D2.2, ZFYVE28, MPRIP, SYT7, AC138969.4, VWA5B2, DRC4, ALS2CL,
TRPM2, ADAM32, CTAGE6, MCF2L, RP11-231C14.4, MNMIP1, OR6L1P, JAKMIP1, PITPNM2, ITSN2, MUC3A, MAST1, AHI1, PGM5P2, TLK2P1, LGI4, LST1, DLGAP3, KNOP1P4, IDUA, PKD2L1, ACAP3, SYNE1, FBXO15, MIB2,
SCGB3A2, CACNA2D3, FGF17, KRT8P15, NPAS2, ADAMTSL3, PNMA3, XAF1, AP000769.1, RBM33, VPS53, ATP2B3, STX1A, KIAA0930, ATP6V0CP1, NPIPB4, FMN1, USP17L7, DRC11, MICAL2, SLC6A7, RTEL1, RYR2, HSF4, BRSK2,
CH17-431G21.1, TTC7B, KRT8P31, SPEG, ANKS1B, OGFR, GXYLT1P3, NFASC, CYP2A7, RP11-797H7.1, SMG1P7, KSR2, KALRN, PRR9, TTN, MAP3K12, LMO7, HLA-DQA1, RBM25, YLPM1, KMT2D, AC018442.1, PLEC, TBC1D10C, PPIP5K1,
PTPN5, CCDC180, CMYA5, GRIK2, CCDC144CP, ANKRD20A2P, MAPKBP1, KRT17P1, CCNL2P1, CKMT1B, CALCOCO1, ANKRD11, MAPK8IP3, EPHB6, ARHGAP21, PPFIA3, RP11-959F10.6, MDN1, SUGP2, CC2D1A, RP11-5A19.5, DPP6, SHANK1, DOCK3, NOXA1,
ACOT11, CRACDL, AP1G2, SOD2, PPFIA2, PRB2, ARHGAP26, CCDC61, KIFC2, ZSWIM8, SRCIN1, FAM90A15, MINK1, HHLA1, SRRM4, TNNT2, CROCC, PDE4DIP, PNISR, SLC4A10, SH3PXD2A, GPR61, MROH7, MAB21L3, SHISA7
